Organism: Homo sapiens
Source: ChEA3 tissue library, colon
Content: genes co-expressed with the factor in samples of this tissue

Co-expressed genes (300):
HIVEP2, HIVEP1, ITGA4, EPG5, DOCK10, STK4, WNK1, MYCBP2, PIKFYVE, ATXN7, CBL, MAP3K1, ITSN2, STK17B, WDR26, HIPK1, DENND4A, FCHSD2, KLHL6, KLF12, ATF7IP, CCDC88A, ARHGEF6, CNTRL, INPP4A,
TNKS2, JMJD1C, GRK3, AC013264.1, AHR, ELK4, DOCK11, NIN, BOD1L1, TBC1D9, NIPBL, JARID2, EP300, EDEM1, PICALM, NOTCH2, SETD2, SFMBT2, GIT2, BRAF, SESN3, SYNJ1, ZSWIM6, GSK3B, SIPA1L1,
CIITA, CEP85L, ZNF318, HERC1, UTRN, DOCK2, ZEB2, SLC12A6, SETX, PLEKHA2, KMT2A, SERPINB9, RFX7, AKAP11, ANKRD13A, TLR6, PRRC2C, CYLD, WDFY4, MTRNR2L6, SERINC3, RUBCN, LYST, KAT6A, RP11-272L13.4,
HIPK2, RAB3GAP2, GOLGA8N, AFF4, DOCK8, RALGAPB, HEATR5B, RC3H1, DICER1, NCKAP1L, PRDM2, NR3C1, HIF1A, CREBBP, RESF1, PDE7A, LATS1, SAMHD1, SLC25A44, ETV6, NFATC2, RAPGEF2, NCOA1, MBNL1, GATAD2B,
CNOT6L, KMT2E, MAP3K2, SOS1, HELZ, XYLT1, DISC1, DSE, MACF1, TET2, CREB3L2, OTUD4, APAF1, GPR183, PIK3CG, BICRAL, RAB8B, GVINP1, SCAF11, TUT7, CDK14, GPRIN3, FAM13B, ADA2, FGD2,
ARID5B, KMT2C, HLA-DRA, CLASP1, MPEG1, SCN4B, NFKB1, RAPGEF1, CXCR4, ST8SIA4, WDR7, ZFC3H1, OSBPL11, SH2B3, ATP10D, NEK7, WDFY3, SSH2, FBXO11, ZNF331, HLA-DOA, RP11-632K20.7, HECA, IKZF1, ARID4A,
CEP170, SNX29, HLA-DMA, ZC3H7A, ZNF217, GCSAM, GLIPR1, PRDM1, BRD10, C9orf72, AKAP13, TASOR, CERKL, ZNF516, PLXDC2, PIP4K2A, ELL2, FCGR2B, VPS13C, EPS15, RP2, BPTF, ACAP2, HLA-DQB1, HIVEP3,
TLR10, SMCR8, BRWD3, GAB2, TRIP12, KAT6B, NCOA2, ZNF117, MOB1B, RIC1, NR4A3, RBPJ, DDX17, ZNF609, LDLRAD4, CCSER2, INPP5F, WDR44, DMXL1, FLT3, PRKCA, ARL4C, QRSL1P3, CCL22, USP32,
BMP2K, SMARCA2, CD83, FNBP1, PCNX1, MTRNR2L8, PTPRC, SPDYE21, CSGALNACT2, ASH1L, NAV1, KLF3P1, RASA2, GSAP, RP11-274B21.1, KCTD9P1, KDM5A, SETDB2, RPL32P1, SNX18, ST3GAL5, PHACTR2, MTCYBP3, FNDC3A, UBN2,
MEGF9, PIK3CA, NSD3, ZC3H11A, MTMR9, PSME4, OTULIN, ZNF106, FAM117B, YTHDC2, BTAF1, AGO4, DMTF1, LNPEP, ASAP1, RB1CC1, UBR2, ITPR1, ATM, ALDH1L2, TP53BP2, PLEKHM3, SMCHD1, CHD6, BLTP3B,
VCAN, HLA-DRB4, RP11-254B13.4, ERBIN, RASSF2, SERINC1, HPS5, ANKRD12, CLEC4F, EIF4G3, ETS1, BMPR2, SLC23A2, KAT2B, AP1G1, MAPK1IP1L, FCER1A, FCGR2C, SPDYE2, WAC, PAK2, DAPP1, CHD9, USF3, GREM1,
TAB2, SNX27, KBTBD8, USP24, RP11-277I20.3, KLF7, ERCC6, RP11-57K17.1, JAK1, GPCPD1, FMNL3, LRRFIP1, NR4A2, KDM2A, BACE1, RP13-228J13.8, PHACTR1, EHD3, ATP2B1, TGFBR1, ZNF652, FBN1, CAP2P1, WASHC4, RASA1

Transcription factor: NCOA3 (nuclear receptor coactivator 3)
